# Pleocytosis

Organism: Homo sapiens
Source: DisGeNET, curated associations
Class: Disease or Syndrome

Associated genes (6):
- APC (APC regulator of Wnt signaling pathway): score 0.30; CTD; 1 papers
- CSF3R (colony stimulating factor 3 receptor): score 0.30; CTD; 1 papers
- FLT3 (fms related receptor tyrosine kinase 3): score 0.30; CTD; 2 papers
- IL1B (interleukin 1 beta): score 0.30; CTD; 1 papers
- KRAS (KRas proto-oncogene, GTPase): score 0.30; CTD; 1 papers
- NRAS (NRAS proto-oncogene, GTPase): score 0.30; CTD; 1 papers

UMLS: C0151857
